Organism: Homo sapiens
Source: Harmonizome dataset DISEASES Experimental Gene-Disease Association Evidence Scores
Set type: disease
Association: gene-disease associations by integrating evidence from experimental studies
Measurement: genetic association by data aggregation from genome-wide association and other genetic association studies

Genes (3):
MICB, PLCE1, RP1

Set: dengue shock syndrome
A dengue disease that involves the most severe form of dengue fever, has_material_basis_in Dengue virus [NCBITaxon:12637] with four serotypes (Dengue virus 1, 2, 3 and 4), which are transmitted_by Aedes mosquito bite. The infection has_symptom easy bruising, has_symptom blood spots, has_symptom bleeding gums, and has_symptom nosebleeds. It is accompanied by circulatory collapse, involves hypotension, narrow pulse pressure (less than or equal to 20mm Hg), or frank shock. The shock occurs after two to six days of symptoms, followed by collapse, weak pulse, and blueness around the mouth. (Human Disease Ontology, DOID_0050125)
